Organism: Mus musculus
Source: Gene Ontology annotations
Aspect: biological process
Evidence codes: IEA electronic annotation; ISO sequence orthology

Genes annotated directly (2):
- Brca2 (breast cancer 2, early onset): involved in, IEA; ISO
- Rad51 (RAD51 recombinase): involved in, IEA

GO term: mitotic recombination-dependent replication fork processing
Replication fork processing that includes recombination between DNA near the arrested fork and homologous sequences. Proteins involved in homologous recombination are required for replication restart.
Identifier: GO:1990426
Synonyms: homologous recombination-dependent replication fork processing; mitotic recombination involved in collapsed replication fork processing; mitotic recombination involved in recovery from replication fork arrest; mitotic recombination involved in recovery from replication fork stalling
Parent terms: is a replication fork processing; is a mitotic DNA replication maintenance of fidelity
